C-X-C chemokine receptor type 5 (CXCR5)
Therapeutic Target Database, clinical trial target

Gene: CXCR5
Synonyms: Monocyte-derived receptor15; Monocyte-derived receptor 15; MDR15; MDR-15; Chemokine receptor CXCR5; CXCR-5; CXC-R5; CD185; Burkitt'S lymphoma receptor 1; Burkitt lymphoma receptor 1; BLR1
Class: GPCR rhodopsin
Function: Involved in B-cell migration into B-cell follicles of spleen and Peyer patches but not into those of mesenteric or peripheral lymph nodes. May have a regulatory function in Burkitt lymphoma (BL) lymphomagenesis and/or B-cell differentiation. Cytokine receptor that binds to B-lymphocyte chemoattractant (BLC).

Drugs by highest clinical status
Phase 2: PF-06835375
Phase 1: SAR113244 (modulator)
Preclinical: JT08
